Organism: Drosophila melanogaster
Source: FlyBase phenotype annotations (phenotypic class, or the anatomical structure affected)

Genes whose perturbation gives this phenotype (1):
- vnd (ventral nervous system defective): vnd<6> (embryonic stage 9) PMID:17038517; vnd<6> (embryonic stage 11) PMID:17038517

Phenotype: Dv6 neuroblast
Neuroblast 6 of the ventral deutocerebrum. It displays serial homology to NB3-2 and NB4-2 (Urbach et al., 2016). It delaminates in early embryonic stage 9 (Urbach et al., 2016).
Identifier: FBbt:00005965
Parent terms: is a ventral deutocerebral neuroblast
